Organism: Bos taurus
Source: Gene Ontology annotations
Aspect: biological process
Evidence codes: IBA biological aspect of ancestor; IEA electronic annotation; ISS sequence or structural similarity

Genes annotated directly (4):
- GATA6 (GATA binding protein 6): involved in, IEA
- LAPTM4B (lysosomal protein transmembrane 4 beta): involved in, ISS
- TSKU (tsukushi, small leucine rich proteoglycan): involved in, IEA
- TYROBP (transmembrane immune signaling adaptor TYROBP): involved in, IBA

GO term: negative regulation of transforming growth factor beta1 production
Any process that stops, prevents, or reduces the frequency, rate, or extent of production of transforming growth factor-beta1.
Identifier: GO:0032911
Synonyms: down regulation of transforming growth factor-beta1 production; down-regulation of transforming growth factor-beta1 production; downregulation of transforming growth factor-beta1 production; negative regulation of TGF-B1 production; negative regulation of TGFB1 production; negative regulation of transforming growth factor-beta1 production
Parent terms: is a regulation of transforming growth factor beta1 production; is a negative regulation of transforming growth factor beta production
Regulates: negatively regulates transforming growth factor beta1 production
